Organism: Homo sapiens
Source: Enrichr library OMIM Expanded
Set type: genes associated with a disease
Resource: http://www.omim.org/downloads

Genes (89):
RGS18, PEX14, NCOR2, HNF1B, PPP2CA, ARNT, TSHR, KPNA2, ACAA1, EP300, IQGAP1, AHR, CREB1, HDAC2, PTPN13, PEX19, OPRD1, STAT3, PTGIR, GTF2B, ADCY5, PEX2, CAV1, PLAG1, FUS,
CCND1, ADCY1, CXCR2, SMAD1, BUB1, PEX26, DRD2, JAK2, POU2F1, HNF1A, CGA, PEX10, CDK1, AIP, GNAS, ADORA2A, CRHR1, PEX16, PEX13, FOS, GNAI2, TFAP2A, PIK3R1, PPARA, NR2F1,
NFKB1, THRA, IGF1R, VIPR1, CAV3, CSNK2A2, PRKACA, HMGA2, ADRB2, LHB, PTK2, PEX1, CTBP1, RELA, PEX3, PEX5, APC, PTPRK, AXIN2, EGFR, GIPC1, TSHB, MEN1, CREBBP, CTNNB1,
LHCGR, DRD1, CSNK2A1, JAK1, NHERF1, PTPRU, GNAQ, ARHGEF4, CEBPA, HNF4A, CDX2, AKAP13, HSP90AA1, ADCY2

Gene list: zellweger syndrome
